Organism: Xenopus tropicalis
Source: Alliance of Genome Resources disease annotations
Evidence codes: IEA electronic annotation

Associated genes (1):
- emg1 (EMG1 N1-specific pseudouridine methyltransferase): implicated via orthology, IEA based on EMG1 (Hsa), EMG1 (Sce), Emg1 (Mmu)

Disease: Bowen-Conradi syndrome
A syndrome that is characterized by growth delays, failure to thrive and malformations of the head and face that results in infantile death, has material basis in homozygous mutation in the EMG1 gene on chromosome 12p13.
Identifier: DOID:0050684
Synonyms: Bowen-Conradi Hutterite syndrome; Bowen Hutterite syndrome; BWCNS
Parent terms: is a autosomal recessive disease; is a syndrome; is a Fetal Growth Retardation; is a Psychomotor Disorders
